# H3K27me3 Stomach Smooth Muscle

Organism: Homo sapiens
Source: Enrichr library Epigenomics Roadmap HM ChIP-seq
Set type: genes marked by a histone modification in a cell type, from ChIP-seq
Resource: http://www.roadmapepigenomics.org/

Genes (824):
ABCC3, ABHD12B, ACADL, ACP5, ACSL4, ADAM12, ADAM30, ADAM8, ADAMTS20, ADAMTS8, ADORA2B, ADRA1A, AGMAT, AHCY, AIRE, AKR1B10, AKR1B15, AKR1D1, AKR7A2, AKR7A3, AKR7L, ALOX12, ALPG, ALPI, ALPP,
ALX1, AMBP, AMPH, ANKRD1, ANKRD45, ANKRD55, ANO2, ANO3, ANO9, AOX2P, AP1M2, APBB1IP, APOE, AQP8, ARAP2, ARHGAP24, ARHGAP25, ARHGAP29, ARHGAP8, ARMCX3, ART1, ASPDH, ATOH1, ATP4A, AVPR1A,
B3GNT7, B4GALNT2, BCL2L14, BDKRB2, BEND4, BHLHA15, BHLHE22, BICC1, BIRC7, BMP3, BORCS8-MEF2B, BSND, BTN1A1, CA3, CABYR, CACNA1S, CACNG5, CADPS, CALCA, CALHM3, CAMK2B, CASKIN1, CASP14, CBLC, CBLN2,
CCDC73, CCDC78, CD164L2, CD200, CD244, CD34, CD3G, CD48, CD8B, CD8B2, CDC27, CDCA7, CDH18, CDH7, CDO1, CELSR1, CEND1, CER1, CGA, CHDH, CHI3L1, CHRD, CHST4, CHST9, CIB4,
CIITA, CIT, CKM, CLCN5, CLDN11, CLDN18, CLDN2, CLDN3, CLDN9, CLEC10A, CLEC14A, CLIC3, CMA1, CMTM8, CNTN2, CNTN4, CNTN5, CNTNAP4, COL11A1, COL28A1, COL2A1, COL6A5, COL9A2, COL9A3, COX4I2,
COX6B2, CPA6, CPE, CPNE4, CPNE5, CPNE9, CPT1C, CRB3, CRHR2, CRYGN, CSH1, CSH2, CSHL1, CTHRC1, CTNNA2, CTXN2, CWH43, CXCL5, CXCL6, CYGB, CYP27A1, CYP2A13, CYP2A6, CYP2A7, CYP2S1,
CYSLTR1, CYYR1, DBH, DCAF12L1, DCAF12L2, DDX25, DEFB125, DES, DGAT2L6, DGKG, DHCR24, DHDH, DIO3, DIRAS1, DISC1, DMRTA2, DNAH12, DNAH8, DNAJC6, DOC2GP, DOCK11, DPEP1, DPP6, DPYS, DPYSL5,
DRC11, DRD4, DSG2, EBF3, ECHDC3, EDA2R, EFCAB10, EFHB, EFNA5, EGFL7, EGR4, ELOVL2, EMB, EMILIN2, ENPP5, ENPP6, EPB41L4A, EPCAM, EPHX3, ESYT3, ETS1, EXOC3L2, EYA1, F2RL1, F3,
F5, F7, FAM131C, FAM162B, FAM169A, FAM181B, FAM50A, FAT2, FBP1, FBXL8, FBXO41, FCGBP, FER1L6, FEZF1, FFAR2, FGD1, FGF16, FGF20, FGF23, FGFBP1, FGFR4, FLI1, FLNA, FOLR2, FOLR3,
FOXA3, FOXG1, FOXI2, FOXR2, FRAS1, FREM2, FRMD3, FRMD4B, FSCN2, FUT9, FXYD3, GABBR2, GABRA1, GABRA2, GABRB1, GABRE, GABRG2, GABRG3, GABRR3, GADL1, GAL, GALNTL6, GALP, GAS7, GAST,
GCH1, GCKR, GCM2, GDF2, GDF3, GDF7, GDNF, GFRA3, GH1, GH2, GIMAP8, GIPC3, GJC1, GLB1L3, GLIS1, GLRA1, GLRA2, GLT1D1, GNA14, GNG13, GP5, GPNMB, GPR149, GPR160, GPR37L1,
GPR6, GPR83, GPR88, GPRASP1, GPRC5A, GPX5, GREB1, GREB1L, GREM2, GRIA2, GRID2, GRIK1, GRM1, GRM3, GRM5, GRM6, GRP, GSG1L, GSPT2, GSX2, GUCY1B2, HAGHL, HAMP, HAP1, HCAR1,
HCN2, HDAC8, HECW2, HES2, HHATL, HHEX, HHIP, HMGCLL1, HOXA11, HOXD8, HRH2, HS3ST1, HS3ST3B1, HS3ST4, HTR1B, ICAM1, IFITM10, IGDCC3, IGFL2, IGFL3, IGFL4, IGSF23, IL11, IL12B, IL12RB2,
IL13, IL17RB, IL17RD, IL1RAPL1, IL20RA, IL27RA, IL2RB, IL36B, IL5RA, ILDR1, IQCF1, IQCF5, IQGAP2, IQGAP3, IRAK3, ISM2, ITGA4, ITGA8, ITGAL, ITIH2, ITM2A, JPH1, JUP, KAZN, KBTBD11,
KCNA1, KCNA4, KCNAB1, KCNAB3, KCNC2, KCNE3, KCNG4, KCNH7, KCNH8, KCNIP4, KCNJ4, KCNK13, KCNN2, KCNV1, KHDRBS2, KLHDC7B, KLHL1, KLHL13, KLHL15, KLHL33, KLK1, KLRG2, KRTAP10-1, KRTAP10-10, KRTAP10-11,
KRTAP10-12, KRTAP10-2, KRTAP10-3, KRTAP10-4, KRTAP10-5, KRTAP10-6, KRTAP10-8, KRTAP10-9, KRTAP4-11, KRTAP4-12, KRTAP4-6, KRTAP4-7, KRTAP5-10, KRTAP5-2, KRTAP5-7, KRTAP9-2, KRTAP9-3, KRTAP9-4, KRTAP9-6, KRTAP9-7, KRTAP9-8, KRTAP9-9, L3MBTL1, LCE1B, LCE1C,
LCE1E, LCN10, LCN9, LDLR, LDLRAD2, LHX5, LIN7A, LINGO3, LMO3, LMTK3, LPAR2, LPAR3, LPAR4, LRP1B, LRRC10B, LRRC18, LRRC3B, LRRC56, LRRIQ4, LRRK1, LRRTM4, LTF, LYPD1, LYPD5, MAGEE1,
MAGEL2, MAL2, MAOA, MAPK13, MATK, MBD3L1, MCOLN2, MECOM, MEF2B, MEGF6, MEOX2, MESP1, METTL21C, MFAP2, MFSD2B, MIP, MIR1247, MIR134, MIR135A1, MIR146B, MIR190B, MIR346, MIR379, MIR382, MIR384,
MIR485, MIR668, MIR708, MMP10, MMP17, MMP20, MNX1, MOGAT1, MOS, MOSPD2, MOXD1, MTNR1B, MYBL2, MYBPH, MYL10, MYO7A, MYOCD, NANOG, NANOGP1, NANOGP8, NCAM1, NCAN, NDRG4, NEFL, NETO1,
NKAIN2, NKX1-2, NKX2-8, NKX6-2, NLRC3, NLRP12, NMBR, NMNAT2, NMU, NOBOX, NODAL, NOTO, NPFFR2, NPNT, NPR1, NPTX1, NPW, NPY2R, NRCAM, NRG3, NSUN7, NTN3, NTNG1, NTRK3, NUDT10,
NUDT11, NXPH1, OCA2, OFD1, OLFM3, OPRK1, OPRM1, OR13J1, OR1A1, OR1A2, OR1E1, OR1E3, OR1J1, OR1M1, OR1N2, OR3A1, OR3A4P, OR5AU1, OR7G3, OR8B8, OVOL2, OXGR1, PAMR1, PANX2, PAX6,
PCDH10, PCDH12, PCDH17, PCDH7, PCDHA1, PCDHA3, PCDHB16, PCDHB2, PCDHB3, PCDHB5, PCOLCE2, PCSK2, PDE10A, PDE1C, PDE3B, PDGFRA, PEX5L, PF4, PF4V1, PGLYRP3, PGLYRP4, PGR, PHF6, PHYHIP, PIGA,
PIGR, PIK3AP1, PKP1, PLA2G3, PLAU, PLCXD3, PLEKHA7, PLEKHD1, PLEKHG6, PNMT, PNPLA5, POLA1, PON3, POU4F1, PPARG, PPM1N, PRG4, PRICKLE3, PRKG1, PRODH, PROKR1, PRR15, PRR16, PRRX2, PRSS1,
PRSS2, PRSS3, PRSS3P2, PRSS50, PRSS55, PSMA1, PTCHD3, PTGER1, PTGER3, PTK7, PTPRE, PYCARD, RAB3C, RAB6B, RADIL, RAET1E, RAET1G, RAET1L, RAPGEF5, RASEF, RASL10A, RASL11B, RASSF5, RBFOX1, RBP7,
RD3, RDM1, REM1, RGL3, RGS22, RGS7, RHOXF1, RIMS1, RIPK4, RNASE1, RNF186, RP1L1, RPRML, RSPO2, RTBDN, RTKN, RTKN2, S100A7, S100A7A, S100A7P3, S100B, S1PR4, SACK1B, SACK1C, SALL2,
SATB2, SCEL, SCGB1C1, SCGB1C2, SCML4, SCNN1G, SCTR, SEMA6D, SEMA7A, SFMBT2, SFRP2, SFRP5, SGPP2, SH2D1B, SHC3, SHCBP1L, SIGLEC10, SIGLEC11, SIGLEC16, SIX4, SKOR1, SLAMF9, SLC12A8, SLC15A1, SLC16A10,
SLC16A12, SLC16A5, SLC16A9, SLC17A3, SLC1A3, SLC24A3, SLC27A2, SLC27A6, SLC2A14, SLC2A3, SLC30A8, SLC34A2, SLC34A3, SLC35F1, SLC35F3, SLC38A8, SLC44A5, SLC46A2, SLC47A1, SLC47A2, SLC4A10, SLC5A7, SLC5A8, SLC6A2, SLC7A10,
SLC7A14, SLC8A2, SLC8A3, SLFN11, SLFN12, SLFN12L, SLFN13, SLITRK1, SLITRK2, SLITRK5, SLN, SMAGP, SMOC1, SMPDL3B, SMTNL2, SNAI3, SNAP91, SNORD61, SNX16, SNX22, SORCS1, SORCS2, SOWAHD, SP5, SP9,
SPAG17, SPATC1, SPHKAP, SPINK2, SPINT2, SPO11, SPOCK2, SPRY4, SSTR1, ST6GALNAC1, ST6GALNAC5, ST8SIA3, ST8SIA4, ST8SIA6, STAT4, STC2, STK33, STYK1, SULF1, SULT1A1, SULT1A2, SULT1A3, SULT1A4, SULT1C2, SV2C,
SYCP1, SYNPR, SYT1, SYT14, TACR1, TACR3, TAS2R39, TAS2R40, TAT, TBC1D8B, TBL1X, TBL1Y, TCL1B, TECTB, TF, TFAP2E, TFCP2L1, TG, TGFA, TGIF1, THSD1, TIAM1, TIMP4, TLL1, TLL2,
TM6SF2, TMC4, TMC6, TMEM130, TMEM145, TMEM171, TMEM176B, TMEM196, TMEM215, TMEM229A, TMEM233, TMEM26, TMEM45B, TMEM63C, TMPRSS12, TNR, TPBG, TPM3, TRADD, TRAPPC2, TREM1, TRIB3, TRPA1, TRPC5, TRPC6,
TRPV3, TSLP, TSPAN33, TSR2, TTLL10, TUBA8, TWIST2, UBXN10, UCMA, UGT1A6, UGT3A1, UGT3A2, UGT8, UHRF1, UNC5C, UNC5D, UPK2, UPK3A, USP43, USP51, UXT, VAV3, VIPR2, VRTN, VSNL1,
VWA5B2, VWDE, WBP2NL, WFDC1, WFDC9, WNT2, WNT3A, WNT7A, WSCD2, XDH, XKRX, YBX2, YPEL4, ZBTB7C, ZCCHC12, ZCCHC13, ZCCHC18, ZDHHC9, ZFYVE28, ZMAT4, ZNF365, ZNF385C, ZSCAN18, ZSCAN4
